Set: VEGF Independent Angiogenesis in Cancer
Species: Homo sapiens
Database: Enrichr library Elsevier Pathway Collection
Set type: genes taking part in a curated pathway
Resource: http://www.transgene.ru/disease-pathways/

Genes (52):
PAK1, PTK2, EFNA1, RAC1, STAT1, SOS1, MAP2K1, HGF, RAF1, MAPK8, MYC, PLCG1, MAPK1, SHC1, MTOR, EPHA2, PDGFB, FGF2, GRB2, MAP2K4, MET, GAB1, PIK3R1, STAT5A, RALGDS,
MAPK9, FGF1, MAP3K1, PLCE1, MAPK3, SRC, MAP2K7, STAT5B, STAT3, ITPR1, FGFR2, PDPK1, MAPK10, RASGRF1, RALBP1, PDGFRB, JUN, RASGRP3, EFNA2, AKT1, MAP2K2, FOS, PIK3CA, ELK1, FGFR1,
JAK2, BRAF
